microRNA set: inner ear development
Species: Homo sapiens
Database: miEAA, miRPathDB GO Biological process mature

microRNAs (9):
hsa-miR-342-5p, hsa-miR-451a, hsa-miR-199a-5p, hsa-miR-148b-3p, hsa-miR-4664-5p, hsa-miR-140-5p, hsa-miR-6826-5p, hsa-miR-148a-3p, hsa-miR-29b-3p
